# Genes defining early response to estrogen

Organism: Homo sapiens
Source: Enrichr library Enrichr Users Contributed Lists 2020
Set type: gene lists contributed by users
Resource: https://maayanlab.cloud/Enrichr

Genes (196):
CCND1, MYOF, FKBP5, SEMA3B, SCARB1, PAPSS2, FKBP4, RAB31, REEP1, PMAIP1, MPPED2, RHOBTB3, KRT8, CELSR1, AKAP1, KRT18, TMPRSS3, KCNK15, NAV2, TGM2, WFS1, ELF1, TSKU, SLC19A2, TJP3,
NXT1, AREG, TFAP2C, CYP26B1, SYT12, KRT15, PDZK1, ELF3, CALCR, XBP1, NPY1R, FHL2, DHCR7, FOXC1, PGR, SLC7A2, FASN, IGF1R, ELOVL5, P2RY2, SVIL, SLC7A5, HR, SLC16A1, BHLHE40,
FOS, CA12, DHRS2, ABAT, IL17RB, TTC39A, SLC2A1, ALDH3B1, RAB17, SEC14L2, AQP3, GREB1, NBL1, GJA1, TFF1, TPBG, SH3BP5, FARP1, ASB13, TFF3, SYBU, ABCA3, MYBBP1A, CISH, STC2,
ISG20L2, SYNGR1, KCNK5, INHBB, LRIG1, ABLIM1, TGIF2, MED13L, RBBP8, SIAH2, EGR3, KRT19, FLNB, PDLIM3, OLFM1, PDZK1P1, HES1, SLC37A1, DHRS3, DYNLT3, RPS6KA2, TBC1D30, BCL11B, ARL3, MYBL1,
BAG1, SLC39A6, THSD4, TPD52L1, MICOS10-NBL1, AMFR, BCL2, MLPH, TMEM164, RET, TOB1, FRK, ZNF185, BLVRB, KLF4, TIAM1, ADCY1, SULT2B1, CBFA2T3, NCOR2, CLDN7, CD44, PPIF, PTGES, SLC1A1,
DEPTOR, RASGRP1, RARA, CXCL12, PEX11A, ADCY9, SLC22A5, SFN, KAZN, ADD3, DLC1, WWC1, RAPGEFL1, KRT13, UNC119, SLC24A3, CLIC3, ENDOD1, SLC1A4, SNX24, MSMB, B4GALT1, PODXL, ITPK1, MAPT,
RRP12, FDFT1, NADSYN1, LAD1, MICA, OPN3, MAST4, MYB, OVOL2, UGCG, TIPARP, MICB, GAB2, RHOD, ELOVL2, TUBB2B, SLC26A2, CANT1, SLC27A2, GFRA1, IGFBP4, MREG, KLF10, ESRP2, ABHD2,
ANXA9, SCNN1A, SOX3, GAB4, PRSS23, AFF1, MUC1, AR, INPP5F, CELSR2, GLA, KLK10, NRIP1, MED24, CALB2, KDM4B, JAK2, OLFML3, IL6ST, HSPB8, CHPT1
